Organism: Homo sapiens
Source: Harmonizome dataset GeneRIF Biological Term Annotations
Set type: biological term
Association: gene-biological term associations from literature-supported statements describing functions of genes
Measurement: association by literature curation

Genes (14):
ABL1 CAPN1 CAPN2 CCNH CDK7 DVL2 ECT2 EZR HSPA8 MMP10 PARD6A PRKCI RAC1 WNT3A

Set: pkciota
